GO term: replication fork processing
Species: Macaca mulatta
Database: Gene Ontology annotations
Description: The process in which a DNA replication fork that has stalled is restored to a functional state and replication is restarted. The stalling may be due to DNA damage, DNA secondary structure, bound proteins, dNTP shortage, or other causes.
Identifier: GO:0031297
Synonyms: collapsed replication fork processing; recovery from replication fork arrest; recovery from replication fork stalling
Parent terms: is a DNA-templated DNA replication maintenance of fidelity
Child terms with annotated genes: replication fork reversal (5); DNA strand resection involved in replication fork processing (6); mitotic recombination-dependent replication fork processing (2)
Aspect: biological process
Evidence codes: IBA biological aspect of ancestor; IEA electronic annotation

Genes annotated directly (4):
- CENPS (centromere protein S): involved in, IBA
- CENPX (centromere protein X): involved in, IBA
- FAM111B (FAM111 trypsin like peptidase B): involved in, IBA
- FBH1 (F-box DNA helicase 1): involved in, IEA; IBA

Genes annotated directly: involved in, IEA (21):
RECQL, TIMELESS, BLM, NUCKS1, TIPIN, ASF1A, MUS81, POLQ, RTEL1, CDK9, DONSON, XRCC3, EXD2, RAD51, PCNA, FANCM, RAD51C, ZRANB3, WRN, RFWD3, DDX11

Genes annotated directly: involved in, IBA; IEA (13):
ATRX, BOD1L1, EME1, EME2, ETAA1, FAM111A, GEN1, MMS22L, PRIMPOL, SETMAR, SMARCAL1, TONSL, TRAIP

Further genes annotated to more specific terms (11):
BRCA2, CARM1, EXO1, HLTF, MRE11, NBN, PARP1, RAD50, RBBP8, SAMHD1, SLC25A16
